# WP_THYMIC_STROMAL_LYMPHOPOIETIN_TSLP_SIGNALING

Organism: Homo sapiens
Source: MSigDB 2026.2.Hs, WikiPathways

Thymic stromal lymphopoietin TSLP signaling

Members (37):
RELB, HCK, JAK2, STAT4, SRC, TEC, AKT1, YES1, LCK, MAPK3, NFKB2, MAPK1, RPS6, EIF4EBP1, MAPK9, NFKBIA, PTPN11, GAB2, IL7R, STAT5A, FYN, MAPK8, STAT3, MAPK14, MAP2K2,
STAT1, MAP2K1, FES, STAT5B, NFKB1, RELA, BTK, LYN, TSLP, CRLF2, JAK1, STAT6

Exact source: WP2203
